Organism: Homo sapiens
Source: Harmonizome dataset PFOCR Pathway Figure Associations 2024
Set type: pathway
Association: protein-pathway associations extracted from figures in published literature
Measurement: association by literature curation

Genes (8):
CD44, CTNNB1, IRF3, LATS1, LATS2, RHEB, TSC1, TSC2

Gene list: PMC10243851__F1
Clinical, genetic, and immune landscape of meningioma in patients with NF2-schwannomatosis (Pathway Figure Optical Character Recognition, )
Study: PMC10243851
Link: https://pfocr.wikipathways.org/figures/PMC10243851__F1.html
